# profilin binding

Organism: Bos taurus
Source: Gene Ontology annotations
Aspect: molecular function
Evidence codes: IEA electronic annotation

Binding to profilin, an actin-binding protein that forms a complex with G-actin and prevents it from polymerizing to form F-actin.

Genes annotated directly: enables, IEA (4):
- HTT (huntingtin)
- FMNL1 (formin like 1)
- ACTG1 (actin gamma 1)
- VASP (vasodilator stimulated phosphoprotein)

Identifier: GO:0005522
Parent terms: is a protein binding
